Organism: Drosophila melanogaster
Source: Alliance of Genome Resources disease annotations
Evidence codes: IEA electronic annotation

Associated genes (1):
- bnl (branchless): implicated via orthology, IEA based on FGF5 (Hsa)

Disease: familial isolated trichomegaly
An eyelid disease characterized by prolonged anagen phase of the eyelash hairs resulting in extremely long eyelashes that has material basis in homozygous or compound heterozygous mutation in the FGF5 gene on chromosome 4q21.21.
Identifier: DOID:0111566
Synonyms: FGF5-RELATED CONDITION; long eyelashes; TCMGLY; trichomegaly
Parent terms: is a autosomal recessive disease; is a hair disease; is a eyelid disease
